Channelopathy-associated congenital insensitivity to pain ORPHA:88642
Homo sapiens, Enrichr library Orphanet Augmented 2021

Set type: genes associated with a disease
Resource: http://www.orphadata.org/

Genes (103):
- ABCA6 (ATP binding cassette subfamily A member 6)
- ABCA8 (ATP binding cassette subfamily A member 8)
- ABCA9 (ATP binding cassette subfamily A member 9)
- ABCC9 (ATP binding cassette subfamily C member 9)
- ADGRG4 (adhesion G protein-coupled receptor G4)
- ARHGAP28 (Rho GTPase activating protein 28)
- ARL10 (ARF like GTPase 10)
- ASB3 (ankyrin repeat and SOCS box containing 3)
- ASXL3 (ASXL transcriptional regulator 3)
- C8orf34 (chromosome 8 open reading frame 34)
- CALCRL (calcitonin receptor like receptor)
- CALHM5 (calcium homeostasis modulator family member 5)
- CCDC158 (coiled-coil domain containing 158)
- CCDC88A (coiled-coil and HOOK domain protein 88A)
- CDH6 (cadherin 6)
- CDKL5 (cyclin dependent kinase like 5)
- CEP112 (centrosomal protein 112)
- CHRM2 (cholinergic receptor muscarinic 2)
- CORIN (corin, serine peptidase)
- CRPPA (CDP-L-ribitol pyrophosphorylase A)
- CSPG4P12 (chondroitin sulfate proteoglycan 4 pseudogene 12)
- DCDC1 (doublecortin domain containing 1)
- DLC1 (DLC1 Rho GTPase activating protein)
- DMD (dystrophin)
- DNM1P46 (dynamin 1 pseudogene 46)
- FAM228B (family with sequence similarity 228 member B)
- FAT3 (FAT atypical cadherin 3)
- FER (FER tyrosine kinase)
- FILIP1 (filamin A interacting protein 1)
- FLRT2 (fibronectin leucine rich transmembrane protein 2)
- FTO (FTO alpha-ketoglutarate dependent dioxygenase)
- GOLGA6L2 (golgin A6 family like 2)
- GOLGA6L6 (golgin A6 family like 6 (gene/pseudogene))
- HHIP (hedgehog interacting protein)
- HIF3A (hypoxia inducible factor 3 subunit alpha)
- HOOK3 (hook microtubule tethering protein 3)
- INTU (inturned planar cell polarity protein)
- ITGA11 (integrin subunit alpha 11)
- JAM2 (junctional adhesion molecule 2)
- KCNJ6 (potassium inwardly rectifying channel subfamily J member 6)
- KCNT2 (potassium sodium-activated channel subfamily T member 2)
- MAGI2 (membrane associated guanylate kinase, WW and PDZ domain containing 2)
- MASP1 (MBL associated serine protease 1)
- MGAT4C (MGAT4 family member C)
- MROH2B (maestro heat like repeat family member 2B)
- NAV3 (neuron navigator 3)
- NEGR1 (neuronal growth regulator 1)
- NLRP13 (NLR family pyrin domain containing 13)
- NOX4 (NADPH oxidase 4)
- NTRK3 (neurotrophic receptor tyrosine kinase 3)
- OPN5 (opsin 5)
- PCDH9 (protocadherin 9)
- PCSK5 (proprotein convertase subtilisin/kexin type 5)
- PDE11A (phosphodiesterase 11A)
- PEAK1 (pseudopodium enriched atypical kinase 1)
- PIK3C3 (phosphatidylinositol 3-kinase catalytic subunit type 3)
- PREX2 (phosphatidylinositol-3,4,5-trisphosphate dependent Rac exchange factor 2)
- PRKN (parkin RBR E3 ubiquitin protein ligase)
- PTCHD4 (patched domain containing 4)
- RBMS3 (RNA binding motif single stranded interacting protein 3)
- RELN (reelin)
- REXO1L1P (REXO1 like 1, pseudogene)
- REXO1L6P (REXO1 like 6, pseudogene)
- RFTN2 (raftlin family member 2)
- RUNX1T1 (RUNX1 partner transcriptional co-repressor 1)
- SCN10A (sodium voltage-gated channel alpha subunit 10)
- SCN11A (sodium voltage-gated channel alpha subunit 11)
- SCN3B (sodium voltage-gated channel beta subunit 3)
- SCN7A (sodium voltage-gated channel alpha subunit 7)
- SCN9A (sodium voltage-gated channel alpha subunit 9)
- SGIP1 (SH3GL interacting endocytic adaptor 1)
- SLC6A5 (solute carrier family 6 member 5)
- SLC7A14 (solute carrier family 7 member 14)
- SPATA31B1P (SPATA31 subfamily B member 1, pseudogene)
- SPATA31D3 (SPATA31 subfamily D member 3)
- SPATA31D4 (SPATA31 subfamily D member 4)
- SPATA31D5P (SPATA31 subfamily D member 5, pseudogene)
- STARD9 (StAR related lipid transfer domain containing 9)
- SULT1C4 (sulfotransferase family 1C member 4)
- TBCK (TBC1 domain containing kinase)
- TCF4 (transcription factor 4)
- TOPAZ1 (testis and ovary specific TOPAZ 1)
- TTC28 (tetratricopeptide repeat domain 28)
- TTC7B (tetratricopeptide repeat domain 7B)
- UBE2Q2P1 (UBE2Q2 pseudogene 1)
- USH2A (usherin)
- VSTM4 (V-set and transmembrane domain containing 4)
- WDPCP (WD repeat containing planar cell polarity effector)
- XKR4 (XK related 4)
- ZAN (zonadhesin)
- ZDHHC15 (zDHHC palmitoyltransferase 15)
- ZFPM2 (zinc finger protein, FOG family member 2)
- ZKSCAN3 (zinc finger with KRAB and SCAN domains 3)
- ZNF154 (zinc finger protein 154)
- ZNF347 (zinc finger protein 347)
- ZNF382 (zinc finger protein 382)
- ZNF385D (zinc finger protein 385D)
- ZNF470 (zinc finger protein 470)
- ZNF471 (zinc finger protein 471)
- ZNF583 (zinc finger protein 583)
- ZNF660 (zinc finger protein 660)
- ZNF705G (zinc finger protein 705G)
- ZSCAN30 (zinc finger and SCAN domain containing 30)
